# cricoid and tracheal cartilage fusion

Organism: Mus musculus
Source: Mouse Genome Informatics, Mammalian Phenotype annotations of single-gene genotypes

union of the cricoid cartilage and one or more of the tracheal rings into one structure, when this fusion does not normally occur

Genes whose perturbation gives this phenotype (1):
- Hoxa5 (homeobox A5): Hoxa5<tm1Rob>/Hoxa5<tm1Rob> PMID:9441679; Hoxa5<tm1Ljea>/Hoxa5<tm1Ljea> PMID:17417799; Hoxa5<tm1.2Ljea>/Hoxa5<tm1.2Ljea> PMID:17417799

Identifier: MP:0009438
Synonyms: fused cricoid and tracheal cartilages; fusion of cricoid and tracheal cartilages
Parent terms: is a abnormal cricoid cartilage morphology; is a abnormal tracheal cartilage morphology
